Organism: Bos taurus
Source: Gene Ontology annotations
Aspect: biological process
Evidence codes: ISS sequence or structural similarity

Genes annotated directly (1):
- NKG7 (natural killer cell granule protein 7): involved in, ISS

GO term: natural killer cell mediated cytotoxicity directed against tumor cell target
The directed killing of a tumor cell by a natural killer cell through the release of granules containing cytotoxic mediators or through the engagement of death receptors.
Identifier: GO:0002420
Synonyms: NK cell mediated cytotoxicity directed against tumor cell target
Parent terms: is a natural killer cell mediated immune response to tumor cell; is a natural killer cell mediated cytotoxicity
